Transcription factor: ZNF781 (zinc finger protein 781 (pseudogene))
Species: Homo sapiens
Database: ChEA3 tissue library, lung
Content: genes co-expressed with the factor in samples of this tissue

Co-expressed genes (300):
ARGFXP1 MARCKSL1P2 H4C1 WDR31 FKRP PTCH2 TTI2 ARGFX AC098614.2 SHF S1PR3 SIAE H3P4 ZFR2 GTF2IRD2 H2BC3 OR51E2 RTCA ZNF638 H4C11 H4C9 H4C2 H3C12 GNPTAB H2AC12
OSBPL10 DBP ATP5PD ZNF3 CTC1 TSPAN10 ISCA1 AMT C5orf63 NPHP1 PCDHGB8P E2F3P2 H2AC7 DACT3 PLCD4 TUBD1 LGR6 XYLT2 AZU1 ZNF277 CCL16 H4C13 MAPK9 ST8SIA1 YEATS2
H3C13 TCF7L1 KCNMB4 SEC22A MICA BLTP3A VPS50 KY TMEM120B AC002314.4 CDC5L ANKRD30B U91328.2 KIAA0586 H3C15 H3C14 MAPK12 ZNF90P3 PLEKHJ1 DDX25 DPP9 NPAP1P3 HES7 BRIX1 DDX19A
ZNF500 CTD-2369P2.10 HLCS H2AC4 NGRN DAGLB AKIP1 EPHA3 TMEM107 H4C6 MIGA1 SPAG7 KLHL2 ACSF2 H2BC11 PRMT7 LASP1NB ZNF835 POMZP3 VENTX GPR137C AC111200.2 DAND5 H4C14 ZNF623
H3C3 ZSCAN5A NDRG3 AP000721.4 H2BC10 SERAC1 UAP1L1 DEF8 HINT3 H2AC15 PGPEP1 TEDDM1 SATB2 CHAF1B OPRK1 INTS10 GPR4 CCDC24 TMEM130 ICA1L NUGGC SUMO2P17 ADGRD2 GRAMD4P5 NEK4
GTF3C5 SLC28A2 ANKRD62 OAZ3 VTI1A RP11-229P13.2 H2BC27P TAF1D H2BC17 SPIB H2BC2P ZGLP1 H2AC8 TOR3A DNAL1 H2AC16 H4C4 NDUFS7 ANKRD13D SLC1A6 ZNF284 EFCAB12 MROH8 BAG4 RP11-570L14.1
SKP2 CELF5 CELF4 MTMR9LP GCM1 SLC24A4 ZSWIM1 RP11-358N4.3 ZNF66 BOLA2P2 ATG16L2 RPS3AP46 MRPS17P1 CPEB1 H4C15 NDUFB1 SCAND3 SAPCD2P2 KIN RP11-354K4.1 FAM76A REXO1L11P ZAR1L C20orf144 AC004386.4
IL1RAPL1 BLCAP RPL7L1 OR2T2 C3orf70 ADRB1 BPNT1 FAM197Y4 LNX2 RP13-198D9.4 EBLN1 RP11-628J14.1 SGO1 ADPRHL1 HMOX2 LILRA5 RP1-62D2.4 H4C5 CABYRP1 CPT2 GOLGA2P9 H3C11 RP11-285M22.2 RIMBP3 PRKACG
PSPN MTHFD2P1 SLC25A48 GPR35 H3C7 FGF18 ODAPH MATCAP2 MAPKBP1 RP11-333E13.4 NOX5 H2BP2 RP11-231P20.6 ELOA3BP PCDHGB6 RND2 CICP9 ALG14 OR2M3 RP11-473P24.2 GGA1 RP11-350G24.2 ERVW-2 CCNDBP1 MSX1
TSPY6P PRKAG1 PPIL6 FMR1 H3C1 H2AC21 AP5M1 H2BC5 RIMBP3B D2HGDH MAP1LC3B PPIAL4G SPATA32 SGSM2 NOVA1 GREB1 RP11-629P16.1 SCUBE1 EMX2 GPATCH2 SYAP1 AL354828.1 BRAT1 MAGED4 SLC25A1P3
ADAMTS18 ATP7A MS4A2 RAB29 DUSP21 BCL10 RP11-566K19.12 ANKS4B MIR9-1HG DSTNP1 OR9Q2 SFI1 RP11-408E1.1 RHNO1 MON1B SRGAP2B H4C8 DNAI4 OR4F16 OR4F29 CDK19 ZNF556 EHMT1 CRELD2 ZNF624
H2BC20P SCLY LCE1C SUZ12P1 USF1 SACK1A OR7D2 NIFKP4 CTD-3020H12.3 ILKAP TBR1 HEMK1 ZNF408 REXO1L9P CDKL1 PRELID1P2 AC090283.3 FAM110D CDY19P ZNF578 TSPY17P RP11-91A18.1 KATNBL1P4 AC009947.5 FOXB1
